# IFI27

Organism: Homo sapiens
Source: miEAA, NPInter mature

microRNAs (28):
hsa-miR-125b-1-3p hsa-miR-29c-3p hsa-miR-449b-3p hsa-miR-93-3p hsa-miR-647 hsa-miR-4313 hsa-miR-4251 hsa-miR-182-3p hsa-miR-548s hsa-miR-2278 hsa-miR-3137 hsa-miR-203a-3p hsa-miR-29b-2-5p hsa-miR-145-3p hsa-miR-183-3p hsa-miR-100-3p hsa-miR-132-3p hsa-miR-29a-3p hsa-miR-1204 hsa-miR-4324 hsa-miR-588 hsa-miR-15b-3p hsa-miR-1200 hsa-miR-580-3p hsa-miR-1183
hsa-miR-186-3p hsa-miR-663b hsa-miR-345-5p
